# abnormal cornea anterior stroma morphology

Organism: Mus musculus
Source: Mouse Genome Informatics, Mammalian Phenotype annotations of single-gene genotypes

any structural anomaly of the anterior segment of the lamellated connective tissue layer of the cornea

Genes whose perturbation gives this phenotype (1):
- Pax6 (paired box 6): Pax6<Sey-Neu>/Pax6<+> PMID:12714618

Identifier: MP:0003093
Synonyms: abnormal anterior cornea stroma morphology; abnormal anterior corneal stroma morphology; abnormal corneal anterior stroma morphology
Parent terms: is a abnormal cornea stroma morphology
